# protein localization to centrosome

Organism: Dictyostelium discoideum
Source: Gene Ontology annotations
Aspect: biological process
Evidence codes: IBA biological aspect of ancestor; IDA direct assay; IEA electronic annotation; IMP mutant phenotype

A process in which a protein is transported to, or maintained at, the centrosome.

Genes annotated directly (4):
- DDB_G0285313 (hypothetical protein): involved in, IEA; IBA
- DDB_G0278809 (centrosomal protein 148 kDa): involved in, IDA (has input sun1) PMID:22223109
- DDB_G0283111 (centrosomal protein 75 kDa): involved in, IMP (has input DDB_G0292142; has input DDB_G0275495) PMID:28104305
- lis1 (WD40 repeat-containing protein): involved in, IMP (has input sun1) PMID:21034843

Identifier: GO:0071539
Synonyms: protein localisation to centrosome
Parent terms: is a protein localization to microtubule organizing center
